Organism: Homo sapiens
Source: Probes & Drugs

Targets (4):
- FFAR4 (free fatty acid receptor 4): cellular pActivity 7.24
- CYP2C9 (cytochrome P450 family 2 subfamily C member 9): biochemical pActivity 4.48
- SCN5A (sodium voltage-gated channel alpha subunit 5): biochemical pActivity 4.76
- FFAR1 (free fatty acid receptor 1): biochemical pActivity 5.98

Compound: PD192008
